microRNA set: GCCGGGC
Species: Mus musculus
Database: miEAA, miRBase Seed family mature

microRNAs (1):
mmu-miR-1946a
